rno-miR-424
Rattus norvegicus, miRecords validated targets

Validated targets (1):
- Arl2 (ARF like GTPase 2): PMID 20007690
